GO0045356 positive regulation of interferon alpha biosynthetic process
Homo sapiens, miEAA, miRWalk GO mature

microRNAs (1):
hsa-miR-124-3p
